# MRNA Splicing, via Spliceosome (GO:0000398)

Organism: Homo sapiens
Source: Enrichr library GO Biological Process 2026
Set type: genes annotated to a Gene Ontology biological process
Resource: http://www.geneontology.org/

Genes (242):
AAR2, AQR, ARMC7, BCAS2, BUD13, BUD31, C9orf78, CACTIN, CASC3, CD2BP2, CDC40, CDC5L, CDK13, CELF4, CENATAC, CIRBP, CIRSR, CLNS1A, COIL, CRIPT, CRNKL1, CTNNBL1, CWC15, CWC22, CWC25,
CWC27, CWF19L1, CWF19L2, DBR1, DCPS, DDX1, DDX17, DDX20, DDX23, DDX39A, DDX39B, DDX41, DDX46, DDX5, DHX15, DHX16, DHX35, DHX38, DHX40, DHX8, DHX9, DNAJC17, EFTUD2, EIF4A3, ESS2,
FAM32A, FRA10AC1, FRG1, GCFC2, GEMIN2, GEMIN4, GEMIN5, GEMIN6, GEMIN7, GEMIN8, GPATCH1, GPKOW, HNRNPA1, HNRNPA1L2, HNRNPA1L3, HNRNPA2B1, HNRNPA3, HNRNPC, HNRNPF, HNRNPH1, HNRNPH3, HNRNPK, HNRNPM, HNRNPR, HNRNPU,
HNRNPUL1, HNRNPUL2, HSPA8, HTATSF1, IK, ILF3, ISY1, KIN, LSM2, LSM3, LSM4, LSM5, LSM6, LSM7, LSM8, MAGOH, MAGOHB, METTL14, METTL3, MFAP1, MTREX, NCBP1, NCBP2, NCBP2L, NKAP,
NOVA1, NOVA2, NUCLEOLIN, PABPC1, PDCD7, PHF5A, PLRG1, PNN, PPIE, PPIH, PPIL1, PPIL2, PPIL3, PPIL4, PPWD1, PQBP1, PRKRIP1, PRMT5, PRMT7, PRP4K, PRPF19, PRPF3, PRPF31, PRPF38A, PRPF4,
PRPF40A, PRPF40B, PRPF6, PRPF8, PSME3IP1, PUF60, QKI, RALY, RBM10, RBM17, RBM20, RBM22, RBM3, RBM41, RBM42, RBM44, RBM48, RBM5, RBM6, RBM8A, RBMX, RBMX2, RBMXL1, RBMXL2, RBMXL3,
RBMY1A1, RBMY1B, RBMY1C, RBMY1D, RBMY1E, RBMY1F, RNF113A, RNF113B, RNPC3, RNPS1, RSRC1, RSRP1, SART1, SART3, SCAF11, SCNM1, SDE2, SF1, SF3A1, SF3A2, SF3A3, SF3B1, SF3B2, SF3B3, SF3B4,
SF3B5, SF3B6, SFPQ, SLU7, SMN1, SMU1, SNIP1, SNRNP200, SNRNP25, SNRNP27, SNRNP35, SNRNP40, SNRNP48, SNRNP70, SNRPA, SNRPA1, SNRPB, SNRPB2, SNRPC, SNRPD1, SNRPD2, SNRPD3, SNRPE, SNRPF, SNRPG,
SNRPN, SNU13, SNW1, SRPK1, SRPK2, SRPK3, SRRM1, SRRM2, SRSF1, SRSF10, SRSF6, STRAP, SYF2, SYNCRIP, TFIP11, TGS1, TRA2A, TRA2B, TSSC4, TXNL4A, TXNL4B, U2AF1, U2AF1L4, U2AF2, UBL5,
USP39, USP49, WBP4, WDR70, WDR77, WDR83, XAB2, YJU2, YJU2B, YTHDC1, ZC3H14, ZCCHC8, ZCRB1, ZMAT2, ZMAT5, ZNF830, ZRSR2
